NSFL1C
Homo sapiens, miEAA, miRTarBase mature

microRNAs (23):
- hsa-miR-320a-3p
- hsa-miR-452-3p
- hsa-miR-375-3p
- hsa-miR-4650-5p
- hsa-miR-484
- hsa-miR-3925-3p
- hsa-miR-130b-5p
- hsa-miR-4691-5p
- hsa-miR-6826-3p
- hsa-miR-3679-3p
- hsa-miR-6749-3p
- hsa-miR-4789-3p
- hsa-miR-4643
- hsa-miR-146b-5p
- hsa-miR-4667-3p
- hsa-miR-6792-3p
- hsa-miR-6734-3p
- hsa-miR-6795-3p
- hsa-miR-142-3p
- hsa-miR-92a-3p
- hsa-miR-466
- hsa-miR-6887-3p
- hsa-miR-3667-3p
